Organism: Homo sapiens
Source: Harmonizome dataset GO Molecular Function Annotations 2025
Set type: molecular function
Association: gene-molecular function associations from curated gene annotations
Measurement: association by literature curation

Genes (12):
TERF1, HNRNPA2B1, CTC1, TERF2, TERF2IP, POT1, POLR1A, RAD50, NABP2, STN1, POLR1B, HNRNPA1

Set: single-stranded telomeric DNA binding
Interacting selectively and non-covalently with single-stranded telomere-associated DNA. (Gene Ontology, GO_0043047)
Link: http://amigo.geneontology.org/amigo/term/GO:0043047
